PMC7757025 F3
Homo sapiens, Enrichr library PFOCR Pathways 2023

Study: PMC7757025
Set type: genes read from a pathway figure of a published paper
Resource: https://pfocr.wikipathways.org/

Genes (21):
- NANOG (Nanog homeobox)
- LRP6 (LDL receptor related protein 6)
- EPCAM (epithelial cell adhesion molecule)
- CDH1 (cadherin 1)
- FANCD2 (FA complementation group D2)
- MAK (male germ cell associated kinase)
- YAP1 (Yes1 associated transcriptional regulator)
- SMAD3 (SMAD family member 3)
- APC (APC regulator of Wnt signaling pathway)
- IL6 (interleukin 6)
- GSK3B (glycogen synthase kinase 3 beta)
- STAT3 (signal transducer and activator of transcription 3)
- CDK4 (cyclin dependent kinase 4)
- SMAD4 (SMAD family member 4)
- IGF2BP3 (insulin like growth factor 2 mRNA binding protein 3)
- LRP5 (LDL receptor related protein 5)
- AK1 (adenylate kinase 1)
- SMAD7 (SMAD family member 7)
- HES1 (hes family bHLH transcription factor 1)
- SMAD2 (SMAD family member 2)
- TLR4 (toll like receptor 4)
